microRNA set: PDCD11
Species: Homo sapiens
Database: miEAA, NPInter mature

microRNAs (27):
hsa-miR-103a-2-5p, hsa-miR-107, hsa-miR-1200, hsa-miR-1205, hsa-miR-1289, hsa-miR-15a-3p, hsa-miR-15b-3p, hsa-miR-16-1-3p, hsa-miR-194-5p, hsa-miR-195-3p, hsa-miR-3121-3p, hsa-miR-3167, hsa-miR-320b, hsa-miR-361-3p, hsa-miR-378a-3p, hsa-miR-424-3p, hsa-miR-4251, hsa-miR-4286, hsa-miR-4310, hsa-miR-4328, hsa-miR-497-3p, hsa-miR-518c-3p, hsa-miR-544b, hsa-miR-615-3p, hsa-miR-6838-5p,
hsa-miR-876-3p, hsa-miR-933
